# GSK-2636771

Organism: Homo sapiens
Source: Probes & Drugs

Targets (4):
- PIK3CD (phosphatidylinositol-4,5-bisphosphate 3-kinase catalytic subunit delta): biochemical pActivity 6.52
- PIK3C2B (phosphatidylinositol-4-phosphate 3-kinase catalytic subunit type 2 beta): biochemical pActivity 8.2
- PIK3R1 (phosphoinositide-3-kinase regulatory subunit 1): biochemical pActivity 6.52
- PIK3CB (phosphatidylinositol-4,5-bisphosphate 3-kinase catalytic subunit beta): cellular pActivity 7.6
